DNA-directed RNA polymerase complex
Bos taurus, Gene Ontology annotations

A protein complex that possesses DNA-directed RNA polymerase activity.

Identifier: GO:0000428
Parent terms: is a RNA polymerase complex
Child terms with annotated genes: RNA polymerase III complex (18); RNA polymerase I complex (12); mitochondrial DNA-directed RNA polymerase complex (1); nuclear DNA-directed RNA polymerase complex (67)
Aspect: cellular component
Evidence codes: IEA electronic annotation

Genes annotated directly (2):
- POLR3B (RNA polymerase III subunit B): part of, IEA
- POLR3H (RNA polymerase III subunit H): part of, IEA

Further genes annotated to more specific terms (83):
- A0A3Q1LVV9
- A0A3Q1LYQ0
- CCNH (cyclin H)
- CDC73 (cell division cycle 73)
- CDK7 (cyclin dependent kinase 7)
- CRCP (CGRP receptor component)
- CTR9 (CTR9 homolog, Paf1/RNA polymerase II complex component)
- ERCC2 (ERCC excision repair 2, TFIIH core complex helicase subunit)
- ERCC3 (ERCC excision repair 3, TFIIH core complex helicase subunit)
- GTF2A1 (general transcription factor IIA subunit 1)
- GTF2A1L (general transcription factor IIA subunit 1 like)
- GTF2A2 (general transcription factor IIA subunit 2)
- GTF2E1 (general transcription factor IIE subunit 1)
- GTF2E2 (general transcription factor IIE subunit 2)
- GTF2F1 (general transcription factor IIF subunit 1)
- GTF2F2 (general transcription factor IIF subunit 2)
- GTF2H1 (general transcription factor IIH subunit 1)
- GTF2H2 (general transcription factor IIH, polypeptide 2, 44kDa)
- GTF2H3 (general transcription factor IIH subunit 3)
- GTF2H5 (general transcription factor IIH subunit 5)
- KAT2A (lysine acetyltransferase 2A)
- LEO1 (LEO1 homolog, Paf1/RNA polymerase II complex component)
- LOC101906592 (transcription initiation factor TFIID subunit 12-like)
- LOC112441635 (DNA-directed RNA polymerase III subunit RPC9-like)
- LOC112442960 (transcription initiation factor TFIID subunit 11)
- LOC511494 (uncharacterized LOC511494)
- MNAT1 (MNAT1 component of CDK activating kinase)
- MYZAP (myocardial zonula adherens protein)
- PAF1 (PAF1 homolog, Paf1/RNA polymerase II complex component)
- POLA1 (DNA polymerase alpha 1, catalytic subunit)
- POLA2 (DNA polymerase alpha 2, accessory subunit)
- POLR1A (RNA polymerase I subunit A)
- POLR1B (RNA polymerase I subunit B)
- POLR1C (RNA polymerase I and III subunit C)
- POLR1D (RNA polymerase I and III subunit D)
- POLR1G (RNA polymerase I subunit G)
- POLR1H (RNA polymerase I subunit H)
- POLR2A (RNA polymerase II subunit A)
- POLR2B (RNA polymerase II subunit B)
- POLR2C (RNA polymerase II subunit C)
- POLR2D (RNA polymerase II subunit D)
- POLR2E (RNA polymerase II, I and III subunit E)
- POLR2F (RNA polymerase II, I and III subunit F)
- POLR2G (RNA polymerase II subunit G)
- POLR2H (RNA polymerase II, I and III subunit H)
- POLR2I (RNA polymerase II subunit I)
- POLR2J (RNA polymerase II subunit J)
- POLR2K (RNA polymerase II, I and III subunit K)
- POLR2L (RNA polymerase II, I and III subunit L)
- POLR2M (RNA polymerase II subunit M)
- POLR3A (RNA polymerase III subunit A)
- POLR3C (RNA polymerase III subunit C)
- POLR3D (RNA polymerase III subunit D)
- POLR3E (RNA polymerase III subunit E)
- POLR3F (RNA polymerase III subunit F)
- POLR3GL (RNA polymerase III subunit GL)
- POLR3K (RNA polymerase III subunit K)
- POLRMT (RNA polymerase mitochondrial)
- PRIM1 (DNA primase subunit 1)
- PRIM2 (DNA primase subunit 2)
- RTF1 (RTF1 homolog, Paf1/RNA polymerase II complex component)
- SKIC8 (SKI8 subunit of superkiller complex)
- TADA3 (transcriptional adaptor 3)
- TAF1 (TATA-box binding protein associated factor 1)
- TAF11 (TATA-box binding protein associated factor 11)
- TAF12 (TATA-box binding protein associated factor 12)
- TAF13 (TATA-box binding protein associated factor 13)
- TAF2 (TATA-box binding protein associated factor 2)
- TAF3 (TATA-box binding protein associated factor 3)
- TAF4 (TATA-box binding protein associated factor 4)
- TAF4B (TATA-box binding protein associated factor 4b)
- TAF5 (TATA-box binding protein associated factor 5)
- TAF5L (TATA-box binding protein associated factor 5 like)
- TAF6 (TATA-box binding protein associated factor 6)
- TAF6L (TATA-box binding protein associated factor 6 like)
- TAF7 (TATA-box binding protein associated factor 7)
- TAF7L (TATA-box binding protein associated factor 7 like)
- TAF8 (TATA-box binding protein associated factor 8)
- TAF9 (TATA-box binding protein associated factor 9)
- TBP (TATA-box binding protein)
- TBPL1 (TATA-box binding protein like 1)
- TUFT1 (tuftelin 1)
- TWNK (twinkle mtDNA helicase)
